Phenotype: Monoclonal elevated circulating IgE concentration
Species: Homo sapiens
Database: Human Phenotype Ontology gene annotations
Description: An increase in circulating IgE characterized by one predominant band in serum electrophoresis but not the broad diffuse band that characterizes a polyclonal increase in circulating immunoglobulins.
Identifier: HP:0032337
Synonyms: Monoclonal elevation of circulating IgE
Parent terms: is a Increased circulating IgE concentration

Genes with this phenotype in their diseases (1):
- ITGAV (integrin subunit alpha V): immune dysregulation, neurodevelopmental defects, and colitis (OMIM:621375, 2/2)
